Organism: Mus musculus
Source: MSigDB 2026.2.Mm, GO biological process

Members (5):
- Epx (eosinophil peroxidase)
- Foxp3 (forkhead box P3)
- Lef1 (lymphoid enhancer binding factor 1)
- Scgb1a1 (secretoglobin, family 1A, member 1)
- Tnfrsf21 (tumor necrosis factor receptor superfamily, member 21)

Gene list: GOBP_NEGATIVE_REGULATION_OF_INTERLEUKIN_5_PRODUCTION
negative regulation of interleukin-5 production
Exact source: GO:0032714
